Organism: Homo sapiens
Source: miEAA, miRTarBase mature

microRNAs (40):
- hsa-miR-764
- hsa-miR-26a-5p
- hsa-miR-5008-5p
- hsa-miR-155-5p
- hsa-miR-92a-3p
- hsa-miR-6767-5p
- hsa-miR-3135a
- hsa-miR-6894-5p
- hsa-miR-6089
- hsa-miR-1910-3p
- hsa-miR-2682-5p
- hsa-miR-30d-5p
- hsa-miR-6511a-5p
- hsa-miR-5691
- hsa-miR-583
- hsa-miR-98-5p
- hsa-miR-3934-5p
- hsa-miR-34b-5p
- hsa-miR-125a-3p
- hsa-miR-3194-3p
- hsa-miR-6893-5p
- hsa-miR-873-5p
- hsa-miR-30a-5p
- hsa-miR-134-5p
- hsa-miR-3128
- hsa-miR-3118
- hsa-miR-6808-5p
- hsa-miR-1255b-5p
- hsa-miR-7974
- hsa-miR-449c-5p
- hsa-miR-30e-5p
- hsa-miR-30b-5p
- hsa-miR-6805-3p
- hsa-miR-34a-3p
- hsa-miR-1255a
- hsa-miR-4470
- hsa-miR-3605-5p
- hsa-miR-3686
- hsa-miR-30c-5p
- hsa-miR-940

microRNA set: KCTD5
